# hsa-miR-147b

Organism: Homo sapiens
Source: Enrichr library TargetScan microRNA 2017
Set type: predicted targets of a microRNA
Resource: http://www.targetscan.org/

Genes (515):
AAGAB, ABCA13, ABCC6, ABLIM2, ACTR1A, ACVR1C, ADAM15, ADAMTS15, ADARB1, ADAT3, ADCK1, ADCY1, ADCY5, ADCY7, ADCY9, ADGRA1, ADM2, AFF2, AIFM3, AKAP7, ALDH5A1, ALPK1, AMER3, AMMECR1, ANK1,
ANKRD13A, ANKRD13B, ANO4, APBA1, APOBEC3D, ARHGAP33, ARK2N, ARL3, ARMC1, ARRDC4, ARSD, ASCL1, ASCL4, ATAD3C, ATP6V1C2, ATXN10, B4GALT5, BACH2, BAIAP2, BDNF, BFAR, BOC, BTBD9, BTK, BTN2A1,
BTN2A2, C11orf87, C14orf119, C19orf25, C1orf226, C1QTNF8, C20orf203, C22orf46P, C8orf82, CACNA2D2, CACNG8, CACTIN, CAMK2N2, CAPZB, CASKIN1, CASP14, CBR4, CBY1, CCDC88C, CCDC97, CCDC9B, CCNG2, CD59, CDCA4, CDH13,
CEBPA, CEBPB, CELF2, CELF3, CEP170B, CEP250, CFLAR, CHD7, CHMP4B, CIAPIN1, CLCN4, CLDN23, CLN8, CORO1C, CORO2B, CORO6, COX19, COXFA4, CPEB2, CPLX2, CTIF, CYP2S1, DCAF5, DDAH1, DDOST,
DDTL, DENND5B, DENND6A, DEPTOR, DGCR2, DHX15, DICER1, DIMT1, DIO2, DLX1, DNAJC11, DNAJC3, DNAL4, DRD2, DRD5, DSG1, DTNB, DUSP16, DYRK2, E2F4, EDC3, EEIG1, EGR4, EMILIN2, ENOX2,
ENSA, EPG5, ESPN, EXOC3, F7, FAM107A, FAM163A, FAM167A, FAM222A, FAM3C, FAM53B, FASN, FBLN1, FBXL19, FBXO41, FGFR1, FKBP1B, FKBP9, FLT4, FOLR1, FOSL1, FOXL2NB, FZD1, GALNT2, GALNT4,
GAN, GAREM2, GASK1A, GDAP2, GDE1, GFRA1, GHSR, GIMAP1, GINS3, GIT2, GLCE, GMEB2, GPC1, GPR17, GSE1, HDAC4, HEG1, HEMK2, HIPK2, HMGCS1, HOXA1, HOXA9, HOXB6, HOXC6, HTT,
HUS1, HYI, ICA1L, IDE, IER5, IGDCC4, IGF2, IGF2BP2, IGSF5, IL16, IL17D, IL32, IP6K3, IPO5, IQSEC1, IQSEC3, IRAK3, ISCU, ISLR2, ITGB8, ITIH5, JRK, JUP, KAT6B, KCMF1,
KCNA3, KCNE5, KCNJ5-AS1, KCNK3, KCNN3, KCNQ4, KCTD12, KIAA0319L, KIAA1143, KIAA1549, KIF7, KLB, KLF12, KLF13, KLF8, KMT2A, KMT2D, KPNA1, KREMEN1, KRT71, KY, LDLRAD1, LGI3, LHX3, LINC02693,
LMX1B, LRRFIP1, LTA, LTO1, LY9, MACROD2, MAP2K7, MAP3K13, MAPKBP1, MEF2A, MEX3D, MFAP4, MICAL3, MID1IP1, MIR1915HG, MITF, MLC1, MLLT1, MOCS1, MRPL12, MRPS10, MTG2, MTMR10, MUC4, MUL1,
MXRA7, MYL2, MYL9, MYO1C, MYO9B, MYORG, N4BP1, NAA30, NACC2, NAT16, NCKIPSD, NDRG4, NELL2, NEUROD2, NFIX, NIPA1, NKD1, NOL10, NOL12, NR1D2, NRROS, NSD3, NTN1, NUP210, OLFML2A,
OPCML, ORAI2, OSBPL2, OSBPL3, OTUD3, OTUD5, OTX1, PACS2, PAICS, PALM2AKAP2, PANK4, PARP10, PAX5, PAX6, PCGF3, PCYT1B, PCYT2, PDAP1, PDCD1LG2, PDE10A, PDXK, PECAM1, PGAM5, PGBDF, PGPEP1,
PHETA1, PHF19, PI4K2A, PIAS4, PIGN, PITX1, PLCB1, PLIN4, PLVAP, PMM2, POC1B-GALNT4, POLR3F, PPARGC1A, PPARGC1B, PPM1K, PPP1CA, PPP1R3B, PPP2R3B, PRCD, PRDX2, PRKCA, PRKCE, PRLR, PRR34, PRXL2B,
PSAPL1, PTAR1, PTPRO, PXDC1, RAB11B, RAB26, RAB27B, RAB35, RAB8A, RABEP1, RAI14, RAP2B, RAPH1, RASD2, RASGEF1A, RAX2, RCAN1, RCN3, RECQL, RGS5, RGS7, RIMOC1, RMND5A, RNF170, RNF39,
RNF40, RNPEPL1, ROR2, RPA1, RPE65, RPTOR, RRP1B, RUNX2, RUNX3, RXRA, SAMD4A, SBK1, SCARA3, SDF2, SDHD, SDK2, SEC14L1, SEC14L2, SEMA5A, SEPTIN2, SH2B3, SH3BGRL, SHE, SHISA2, SIGMAR1,
SIPA1L3, SKI, SLC16A14, SLC1A4, SLC20A2, SLC22A3, SLC25A26, SLC25A27, SLC25A44, SLC29A2, SLC35B4, SLC35D4, SLC35E2A, SLC35E2B, SLC44A1, SLC45A4, SLC52A2, SLC5A3, SLC6A1, SLC6A6, SLC7A11, SLC7A8, SLC8A2, SLCO3A1, SLITRK1,
SMPD3, SNTB2, SNX29, SOX11, SOX15, SPATA46, SPOPL, SPRY3, SPTBN1, SS18L1, SSH3, ST6GAL2, ST8SIA1, STAG3L1, STK10, STK24, STMN1, SUFU, SUPT16H, SUSD1, SV2B, SYNGAP1, SYNGR2, SZT2, TAFAZZIN,
TBC1D30, TEAD3, TECPR2, TENM4, TFAP2C, TGOLN2, THRAP3, THSD7A, THY1, TIPE1, TJAP1, TJP2, TLX3, TM4SF18, TMEM102, TMEM105, TMEM120B, TMEM187, TMEM236, TMEM259, TMPRSS11E, TNFRSF10D, TNPO1, TNPO3, TOM1L2,
TOMM20, TOMM6, TOX2, TP53TG3, TP53TG3B, TP73, TPST1, TRIB1, TRMT61A, TRPC5, TSC1, TSPAN10, TSPAN14, TSPAN17, TSPAN18, TSPAN31, TULP1, TYW5, UBFD1, UMPS, USF1, USH2A, USP36, USP47, VAMP7,
VASP, VAV3, VGLL4, VHL, VIPR2, VKORC1, VMP1, VPS13C, VPS37D, VSTM2B, WDFY2, WDR3, WDR37, WDR48, WDR82, WIPF1, WSCD1, ZBTB34, ZBTB45, ZBTB7A, ZCCHC14, ZDHHC3, ZFHX2, ZFP2, ZFP3,
ZFP36L1, ZFYVE1, ZHX2, ZIC4, ZNF148, ZNF155, ZNF407, ZNF462, ZNF467, ZNF526, ZNF626, ZNF628, ZNF783, ZNRF3, ZXDC
